Organism: Macaca mulatta
Source: Gene Ontology annotations
Aspect: biological process
Evidence codes: IEA electronic annotation

Genes annotated directly: involved in, IEA (6):
- ABCD2 (ATP binding cassette subfamily D member 2)
- IRS2 (insulin receptor substrate 2)
- AKT2 (AKT serine/threonine kinase 2)
- PLIN5 (perilipin 5)
- ABCD1 (ATP binding cassette subfamily D member 1)
- IRS1 (insulin receptor substrate 1)

GO term: positive regulation of fatty acid beta-oxidation
Any process that activates or increases the frequency, rate or extent of fatty acid beta-oxidation.
Identifier: GO:0032000
Synonyms: up regulation of fatty acid beta-oxidation; up-regulation of fatty acid beta-oxidation; upregulation of fatty acid beta-oxidation
Parent terms: is a regulation of fatty acid beta-oxidation; is a positive regulation of fatty acid oxidation; is a positive regulation of lipid catabolic process
Regulates: positively regulates fatty acid beta-oxidation
